Organism: Danio rerio
Source: Alliance of Genome Resources disease annotations
Evidence codes: IEA electronic annotation

Associated genes (3):
- cd68 (CD68 molecule): marker via orthology, IEA based on CD68 (Hsa)
- fgfr3 (fibroblast growth factor receptor 3): marker via orthology, IEA based on FGFR3 (Hsa)
- spa17 (sperm autoantigenic protein 17): marker via orthology, IEA based on SPA17 (Hsa)

Disease: Merkel cell carcinoma
A skin carcinoma that is characterized by the presence of a trabecular glandular architectural pattern.
Identifier: DOID:3965
Synonyms: Merkel cell cancer; Merkel cell tumor; Merkle tumors; trabecular adenocarcinoma; trabecular carcinoma
Parent terms: is a neuroendocrine carcinoma; is a skin carcinoma; is a Polyomavirus Infections; is a Tumor Virus Infections
